Disease: megaloblastic anemia, folate-responsive
Species: Homo sapiens
Database: GenCC gene-disease validity submissions
Identifier: MONDO:0011141

Genes (1):
- SLC19A1 (solute carrier family 19 member 1): limited (autosomal recessive, PanelApp Australia) PMID:32276275
